Organism: Homo sapiens
Source: miEAA, GO Annotations indirect mature (part 1 of 2)

microRNAs (2411):
hsa-let-7a-2-3p, hsa-let-7a-3p, hsa-let-7a-5p, hsa-let-7b-3p, hsa-let-7b-5p, hsa-let-7c-3p, hsa-let-7c-5p, hsa-let-7d-3p, hsa-let-7d-5p, hsa-let-7e-5p, hsa-let-7f-1-3p, hsa-let-7f-2-3p, hsa-let-7f-5p, hsa-let-7g-3p, hsa-let-7g-5p, hsa-let-7i-3p, hsa-let-7i-5p, hsa-miR-1-3p, hsa-miR-1-5p, hsa-miR-100-3p, hsa-miR-100-5p, hsa-miR-101-3p, hsa-miR-101-5p, hsa-miR-103a-2-5p, hsa-miR-103a-3p,
hsa-miR-103b, hsa-miR-105-5p, hsa-miR-106a-3p, hsa-miR-106a-5p, hsa-miR-106b-3p, hsa-miR-106b-5p, hsa-miR-107, hsa-miR-10a-3p, hsa-miR-10a-5p, hsa-miR-10b-3p, hsa-miR-10b-5p, hsa-miR-1178-3p, hsa-miR-1178-5p, hsa-miR-1179, hsa-miR-1180-3p, hsa-miR-1180-5p, hsa-miR-1182, hsa-miR-1183, hsa-miR-1184, hsa-miR-1185-1-3p, hsa-miR-1185-2-3p, hsa-miR-1185-5p, hsa-miR-1193, hsa-miR-1197, hsa-miR-1199-3p,
hsa-miR-1199-5p, hsa-miR-1200, hsa-miR-1202, hsa-miR-1204, hsa-miR-1205, hsa-miR-1206, hsa-miR-1207-3p, hsa-miR-1207-5p, hsa-miR-1208, hsa-miR-122-3p, hsa-miR-122-5p, hsa-miR-1224-3p, hsa-miR-1224-5p, hsa-miR-1225-3p, hsa-miR-1225-5p, hsa-miR-1226-3p, hsa-miR-1226-5p, hsa-miR-1227-3p, hsa-miR-1227-5p, hsa-miR-1228-3p, hsa-miR-1228-5p, hsa-miR-1229-3p, hsa-miR-1229-5p, hsa-miR-122b-3p, hsa-miR-122b-5p,
hsa-miR-1231, hsa-miR-1233-3p, hsa-miR-1233-5p, hsa-miR-1234-3p, hsa-miR-1236-3p, hsa-miR-1236-5p, hsa-miR-1237-3p, hsa-miR-1237-5p, hsa-miR-1238-3p, hsa-miR-1238-5p, hsa-miR-124-3p, hsa-miR-124-5p, hsa-miR-1243, hsa-miR-1244, hsa-miR-1245a, hsa-miR-1245b-3p, hsa-miR-1245b-5p, hsa-miR-1246, hsa-miR-1247-3p, hsa-miR-1247-5p, hsa-miR-1248, hsa-miR-1249-5p, hsa-miR-1250-3p, hsa-miR-1250-5p, hsa-miR-1251-3p,
hsa-miR-1251-5p, hsa-miR-1252-3p, hsa-miR-1252-5p, hsa-miR-1253, hsa-miR-1255a, hsa-miR-1255b-2-3p, hsa-miR-1255b-5p, hsa-miR-1256, hsa-miR-1257, hsa-miR-1258, hsa-miR-125a-3p, hsa-miR-125a-5p, hsa-miR-125b-1-3p, hsa-miR-125b-2-3p, hsa-miR-125b-5p, hsa-miR-126-3p, hsa-miR-126-5p, hsa-miR-1260a, hsa-miR-1260b, hsa-miR-1261, hsa-miR-1262, hsa-miR-1263, hsa-miR-1264, hsa-miR-1265, hsa-miR-1266-3p,
hsa-miR-1266-5p, hsa-miR-1267, hsa-miR-1268a, hsa-miR-1268b, hsa-miR-1269a, hsa-miR-1269b, hsa-miR-127-3p, hsa-miR-127-5p, hsa-miR-1270, hsa-miR-1271-3p, hsa-miR-1271-5p, hsa-miR-1272, hsa-miR-1273h-3p, hsa-miR-1273h-5p, hsa-miR-1275, hsa-miR-1276, hsa-miR-1277-5p, hsa-miR-1278, hsa-miR-1279, hsa-miR-128-1-5p, hsa-miR-128-2-5p, hsa-miR-128-3p, hsa-miR-1281, hsa-miR-1282, hsa-miR-1283,
hsa-miR-1284, hsa-miR-1285-3p, hsa-miR-1285-5p, hsa-miR-1286, hsa-miR-1287-3p, hsa-miR-1287-5p, hsa-miR-1288-3p, hsa-miR-1288-5p, hsa-miR-1289, hsa-miR-129-5p, hsa-miR-1290, hsa-miR-1291, hsa-miR-1292-3p, hsa-miR-1292-5p, hsa-miR-1293, hsa-miR-1294, hsa-miR-1295a, hsa-miR-1295b-3p, hsa-miR-1295b-5p, hsa-miR-1296-3p, hsa-miR-1296-5p, hsa-miR-1297, hsa-miR-1298-3p, hsa-miR-1298-5p, hsa-miR-1299,
hsa-miR-1301-3p, hsa-miR-1301-5p, hsa-miR-1302, hsa-miR-1303, hsa-miR-1304-3p, hsa-miR-1304-5p, hsa-miR-1305, hsa-miR-1306-5p, hsa-miR-1307-3p, hsa-miR-1307-5p, hsa-miR-130a-3p, hsa-miR-130a-5p, hsa-miR-130b-3p, hsa-miR-130b-5p, hsa-miR-132-3p, hsa-miR-132-5p, hsa-miR-1321, hsa-miR-1322, hsa-miR-1323, hsa-miR-1324, hsa-miR-133a-3p, hsa-miR-133a-5p, hsa-miR-133b, hsa-miR-134-3p, hsa-miR-134-5p,
hsa-miR-1343-3p, hsa-miR-1343-5p, hsa-miR-135a-3p, hsa-miR-135a-5p, hsa-miR-135b-3p, hsa-miR-136-3p, hsa-miR-136-5p, hsa-miR-137-3p, hsa-miR-138-1-3p, hsa-miR-138-2-3p, hsa-miR-138-5p, hsa-miR-139-3p, hsa-miR-139-5p, hsa-miR-140-3p, hsa-miR-140-5p, hsa-miR-141-3p, hsa-miR-141-5p, hsa-miR-142-3p, hsa-miR-142-5p, hsa-miR-143-3p, hsa-miR-143-5p, hsa-miR-144-3p, hsa-miR-144-5p, hsa-miR-145-3p, hsa-miR-145-5p,
hsa-miR-1468-3p, hsa-miR-1468-5p, hsa-miR-146a-3p, hsa-miR-146a-5p, hsa-miR-146b-3p, hsa-miR-146b-5p, hsa-miR-1470, hsa-miR-1471, hsa-miR-147a, hsa-miR-148a-3p, hsa-miR-148a-5p, hsa-miR-148b-3p, hsa-miR-148b-5p, hsa-miR-149-3p, hsa-miR-149-5p, hsa-miR-150-3p, hsa-miR-150-5p, hsa-miR-151a-3p, hsa-miR-151a-5p, hsa-miR-151b, hsa-miR-152-3p, hsa-miR-152-5p, hsa-miR-153-3p, hsa-miR-153-5p, hsa-miR-1537-3p,
hsa-miR-1537-5p, hsa-miR-1538, hsa-miR-1539, hsa-miR-154-3p, hsa-miR-154-5p, hsa-miR-155-3p, hsa-miR-155-5p, hsa-miR-1587, hsa-miR-15a-3p, hsa-miR-15a-5p, hsa-miR-15b-3p, hsa-miR-15b-5p, hsa-miR-16-1-3p, hsa-miR-16-2-3p, hsa-miR-16-5p, hsa-miR-17-3p, hsa-miR-17-5p, hsa-miR-181a-2-3p, hsa-miR-181a-3p, hsa-miR-181a-5p, hsa-miR-181b-2-3p, hsa-miR-181b-3p, hsa-miR-181b-5p, hsa-miR-181c-3p, hsa-miR-181c-5p,
hsa-miR-181d-3p, hsa-miR-181d-5p, hsa-miR-182-3p, hsa-miR-182-5p, hsa-miR-1825, hsa-miR-1827, hsa-miR-183-3p, hsa-miR-183-5p, hsa-miR-184, hsa-miR-185-3p, hsa-miR-185-5p, hsa-miR-186-3p, hsa-miR-186-5p, hsa-miR-187-3p, hsa-miR-187-5p, hsa-miR-188-3p, hsa-miR-188-5p, hsa-miR-18a-3p, hsa-miR-18a-5p, hsa-miR-18b-5p, hsa-miR-1908-5p, hsa-miR-1909-3p, hsa-miR-1909-5p, hsa-miR-190a-3p, hsa-miR-190a-5p,
hsa-miR-190b-5p, hsa-miR-191-3p, hsa-miR-191-5p, hsa-miR-1910-3p, hsa-miR-1910-5p, hsa-miR-1911-3p, hsa-miR-1912-3p, hsa-miR-1913, hsa-miR-1914-3p, hsa-miR-1914-5p, hsa-miR-1915-3p, hsa-miR-1915-5p, hsa-miR-192-3p, hsa-miR-192-5p, hsa-miR-193a-3p, hsa-miR-193a-5p, hsa-miR-193b-3p, hsa-miR-193b-5p, hsa-miR-194-3p, hsa-miR-194-5p, hsa-miR-195-3p, hsa-miR-195-5p, hsa-miR-196a-3p, hsa-miR-196a-5p, hsa-miR-196b-3p,
hsa-miR-196b-5p, hsa-miR-197-3p, hsa-miR-197-5p, hsa-miR-1972, hsa-miR-1976, hsa-miR-198, hsa-miR-199a-3p, hsa-miR-199a-5p, hsa-miR-199b-3p, hsa-miR-199b-5p, hsa-miR-19a-3p, hsa-miR-19a-5p, hsa-miR-19b-1-5p, hsa-miR-19b-2-5p, hsa-miR-19b-3p, hsa-miR-200a-3p, hsa-miR-200a-5p, hsa-miR-200b-3p, hsa-miR-200b-5p, hsa-miR-200c-3p, hsa-miR-200c-5p, hsa-miR-202-3p, hsa-miR-202-5p, hsa-miR-203a-3p, hsa-miR-203a-5p,
hsa-miR-203b-3p, hsa-miR-203b-5p, hsa-miR-204-3p, hsa-miR-204-5p, hsa-miR-205-3p, hsa-miR-205-5p, hsa-miR-2052, hsa-miR-2053, hsa-miR-2054, hsa-miR-206, hsa-miR-208a-3p, hsa-miR-208a-5p, hsa-miR-208b-3p, hsa-miR-208b-5p, hsa-miR-20a-3p, hsa-miR-20a-5p, hsa-miR-20b-3p, hsa-miR-20b-5p, hsa-miR-21-3p, hsa-miR-21-5p, hsa-miR-210-3p, hsa-miR-210-5p, hsa-miR-211-3p, hsa-miR-211-5p, hsa-miR-2110,
hsa-miR-2113, hsa-miR-2114-3p, hsa-miR-2114-5p, hsa-miR-2115-3p, hsa-miR-2115-5p, hsa-miR-2116-3p, hsa-miR-2116-5p, hsa-miR-2117, hsa-miR-212-3p, hsa-miR-212-5p, hsa-miR-214-3p, hsa-miR-214-5p, hsa-miR-215-3p, hsa-miR-215-5p, hsa-miR-216a-3p, hsa-miR-216a-5p, hsa-miR-216b-3p, hsa-miR-216b-5p, hsa-miR-217-5p, hsa-miR-218-2-3p, hsa-miR-218-5p, hsa-miR-219a-1-3p, hsa-miR-219a-2-3p, hsa-miR-219a-5p, hsa-miR-219b-3p,
hsa-miR-219b-5p, hsa-miR-22-3p, hsa-miR-22-5p, hsa-miR-221-3p, hsa-miR-221-5p, hsa-miR-222-3p, hsa-miR-222-5p, hsa-miR-223-3p, hsa-miR-223-5p, hsa-miR-224-3p, hsa-miR-224-5p, hsa-miR-2276-3p, hsa-miR-2276-5p, hsa-miR-2277-3p, hsa-miR-2278, hsa-miR-2355-3p, hsa-miR-2355-5p, hsa-miR-2392, hsa-miR-23a-3p, hsa-miR-23a-5p, hsa-miR-23b-3p, hsa-miR-23b-5p, hsa-miR-23c, hsa-miR-24-1-5p, hsa-miR-24-2-5p,
hsa-miR-24-3p, hsa-miR-2467-3p, hsa-miR-2467-5p, hsa-miR-25-3p, hsa-miR-25-5p, hsa-miR-2681-3p, hsa-miR-2681-5p, hsa-miR-2682-3p, hsa-miR-2682-5p, hsa-miR-26a-1-3p, hsa-miR-26a-2-3p, hsa-miR-26a-5p, hsa-miR-26b-3p, hsa-miR-26b-5p, hsa-miR-27a-3p, hsa-miR-27a-5p, hsa-miR-27b-3p, hsa-miR-27b-5p, hsa-miR-28-3p, hsa-miR-28-5p, hsa-miR-2861, hsa-miR-2909, hsa-miR-296-3p, hsa-miR-296-5p, hsa-miR-297,
hsa-miR-298, hsa-miR-299-3p, hsa-miR-299-5p, hsa-miR-29a-3p, hsa-miR-29a-5p, hsa-miR-29b-1-5p, hsa-miR-29b-2-5p, hsa-miR-29b-3p, hsa-miR-29c-3p, hsa-miR-29c-5p, hsa-miR-300, hsa-miR-301a-3p, hsa-miR-301a-5p, hsa-miR-301b-3p, hsa-miR-301b-5p, hsa-miR-302a-3p, hsa-miR-302a-5p, hsa-miR-302b-3p, hsa-miR-302b-5p, hsa-miR-302c-3p, hsa-miR-302c-5p, hsa-miR-302d-3p, hsa-miR-302d-5p, hsa-miR-302e, hsa-miR-302f,
hsa-miR-3064-3p, hsa-miR-3064-5p, hsa-miR-3065-3p, hsa-miR-3065-5p, hsa-miR-3074-3p, hsa-miR-3074-5p, hsa-miR-30a-3p, hsa-miR-30a-5p, hsa-miR-30b-3p, hsa-miR-30b-5p, hsa-miR-30c-1-3p, hsa-miR-30c-2-3p, hsa-miR-30c-5p, hsa-miR-30d-3p, hsa-miR-30d-5p, hsa-miR-30e-3p, hsa-miR-30e-5p, hsa-miR-31-5p, hsa-miR-3115, hsa-miR-3116, hsa-miR-3117-3p, hsa-miR-3117-5p, hsa-miR-3118, hsa-miR-3119, hsa-miR-3120-3p,
hsa-miR-3120-5p, hsa-miR-3121-3p, hsa-miR-3121-5p, hsa-miR-3122, hsa-miR-3123, hsa-miR-3124-3p, hsa-miR-3125, hsa-miR-3126-3p, hsa-miR-3126-5p, hsa-miR-3127-3p, hsa-miR-3127-5p, hsa-miR-3128, hsa-miR-3129-3p, hsa-miR-3129-5p, hsa-miR-3130-3p, hsa-miR-3130-5p, hsa-miR-3131, hsa-miR-3132, hsa-miR-3133, hsa-miR-3134, hsa-miR-3135a, hsa-miR-3135b, hsa-miR-3136-3p, hsa-miR-3136-5p, hsa-miR-3137,
hsa-miR-3138, hsa-miR-3139, hsa-miR-3140-3p, hsa-miR-3140-5p, hsa-miR-3141, hsa-miR-3142, hsa-miR-3143, hsa-miR-3144-3p, hsa-miR-3144-5p, hsa-miR-3145-3p, hsa-miR-3145-5p, hsa-miR-3146, hsa-miR-3147, hsa-miR-3148, hsa-miR-3149, hsa-miR-3150a-3p, hsa-miR-3150b-3p, hsa-miR-3151-3p, hsa-miR-3151-5p, hsa-miR-3152-3p, hsa-miR-3152-5p, hsa-miR-3153, hsa-miR-3154, hsa-miR-3155a, hsa-miR-3155b,
hsa-miR-3156-3p, hsa-miR-3156-5p, hsa-miR-3157-3p, hsa-miR-3157-5p, hsa-miR-3158-3p, hsa-miR-3158-5p, hsa-miR-3159, hsa-miR-3160-3p, hsa-miR-3160-5p, hsa-miR-3161, hsa-miR-3162-5p, hsa-miR-3163, hsa-miR-3164, hsa-miR-3165, hsa-miR-3166, hsa-miR-3167, hsa-miR-3168, hsa-miR-3169, hsa-miR-3170, hsa-miR-3171, hsa-miR-3173-3p, hsa-miR-3173-5p, hsa-miR-3174, hsa-miR-3175, hsa-miR-3176,
hsa-miR-3177-3p, hsa-miR-3177-5p, hsa-miR-3178, hsa-miR-3179, hsa-miR-3180, hsa-miR-3180-3p, hsa-miR-3180-5p, hsa-miR-3182, hsa-miR-3183, hsa-miR-3184-3p, hsa-miR-3184-5p, hsa-miR-3185, hsa-miR-3186-5p, hsa-miR-3187-3p, hsa-miR-3187-5p, hsa-miR-3188, hsa-miR-3189-3p, hsa-miR-3189-5p, hsa-miR-3190-3p, hsa-miR-3190-5p, hsa-miR-3191-3p, hsa-miR-3191-5p, hsa-miR-3192-3p, hsa-miR-3192-5p, hsa-miR-3193,
hsa-miR-3194-3p, hsa-miR-3194-5p, hsa-miR-3195, hsa-miR-3196, hsa-miR-3197, hsa-miR-3198, hsa-miR-3199, hsa-miR-32-3p, hsa-miR-32-5p, hsa-miR-3200-3p, hsa-miR-3200-5p, hsa-miR-3201, hsa-miR-3202, hsa-miR-320a-3p, hsa-miR-320b, hsa-miR-320c, hsa-miR-320d, hsa-miR-320e, hsa-miR-323a-3p, hsa-miR-323a-5p, hsa-miR-323b-3p, hsa-miR-323b-5p, hsa-miR-324-3p, hsa-miR-324-5p, hsa-miR-325,
hsa-miR-326, hsa-miR-328-3p, hsa-miR-328-5p, hsa-miR-329-3p, hsa-miR-329-5p, hsa-miR-330-3p, hsa-miR-330-5p, hsa-miR-331-3p, hsa-miR-331-5p, hsa-miR-335-3p, hsa-miR-335-5p, hsa-miR-337-3p, hsa-miR-337-5p, hsa-miR-338-3p, hsa-miR-338-5p, hsa-miR-339-5p, hsa-miR-33a-3p, hsa-miR-33a-5p, hsa-miR-33b-3p, hsa-miR-33b-5p, hsa-miR-340-3p, hsa-miR-340-5p, hsa-miR-342-3p, hsa-miR-342-5p, hsa-miR-345-3p,
hsa-miR-345-5p, hsa-miR-346, hsa-miR-34a-3p, hsa-miR-34a-5p, hsa-miR-34b-3p, hsa-miR-34b-5p, hsa-miR-34c-3p, hsa-miR-34c-5p, hsa-miR-3529-3p, hsa-miR-3529-5p, hsa-miR-3605-5p, hsa-miR-3606-3p, hsa-miR-3606-5p, hsa-miR-3609, hsa-miR-361-3p, hsa-miR-361-5p, hsa-miR-3611, hsa-miR-3612, hsa-miR-3613-3p, hsa-miR-3613-5p, hsa-miR-3614-3p, hsa-miR-3614-5p, hsa-miR-3615, hsa-miR-3616-3p, hsa-miR-3616-5p,
hsa-miR-3617-3p, hsa-miR-3617-5p, hsa-miR-3618, hsa-miR-3619-3p, hsa-miR-3619-5p, hsa-miR-362-3p, hsa-miR-362-5p, hsa-miR-3620-3p, hsa-miR-3620-5p, hsa-miR-3621, hsa-miR-3622a-3p, hsa-miR-3622a-5p, hsa-miR-3622b-3p, hsa-miR-3622b-5p, hsa-miR-363-3p, hsa-miR-363-5p, hsa-miR-3646, hsa-miR-3648, hsa-miR-3649, hsa-miR-3650, hsa-miR-3651, hsa-miR-3652, hsa-miR-3654, hsa-miR-3655, hsa-miR-3657,
hsa-miR-3658, hsa-miR-3659, hsa-miR-365a-3p, hsa-miR-365a-5p, hsa-miR-365b-3p, hsa-miR-365b-5p, hsa-miR-3660, hsa-miR-3661, hsa-miR-3662, hsa-miR-3663-3p, hsa-miR-3663-5p, hsa-miR-3664-3p, hsa-miR-3664-5p, hsa-miR-3665, hsa-miR-3666, hsa-miR-3667-3p, hsa-miR-3667-5p, hsa-miR-3668, hsa-miR-367-3p, hsa-miR-367-5p, hsa-miR-3670, hsa-miR-3671, hsa-miR-3672, hsa-miR-3674, hsa-miR-3675-3p,
hsa-miR-3675-5p, hsa-miR-3677-5p, hsa-miR-3678-3p, hsa-miR-3679-3p, hsa-miR-3679-5p, hsa-miR-3680-3p, hsa-miR-3680-5p, hsa-miR-3681-3p, hsa-miR-3682-3p, hsa-miR-3682-5p, hsa-miR-3684, hsa-miR-3685, hsa-miR-3686, hsa-miR-3688-3p, hsa-miR-3688-5p, hsa-miR-3689a-3p, hsa-miR-3689a-5p, hsa-miR-3689b-3p, hsa-miR-3689b-5p, hsa-miR-3689c, hsa-miR-3689d, hsa-miR-3689e, hsa-miR-3689f, hsa-miR-369-3p, hsa-miR-3690,
hsa-miR-3691-3p, hsa-miR-3691-5p, hsa-miR-3692-3p, hsa-miR-3692-5p, hsa-miR-370-3p, hsa-miR-370-5p, hsa-miR-3713, hsa-miR-3714, hsa-miR-371a-5p, hsa-miR-371b-5p, hsa-miR-372-3p, hsa-miR-372-5p, hsa-miR-373-3p, hsa-miR-373-5p, hsa-miR-374a-3p, hsa-miR-374a-5p, hsa-miR-374b-3p, hsa-miR-374b-5p, hsa-miR-374c-3p, hsa-miR-374c-5p, hsa-miR-375-3p, hsa-miR-376a-2-5p, hsa-miR-376a-3p, hsa-miR-376a-5p, hsa-miR-376b-3p,
hsa-miR-376b-5p, hsa-miR-376c-3p, hsa-miR-376c-5p, hsa-miR-377-3p, hsa-miR-377-5p, hsa-miR-378a-3p, hsa-miR-378a-5p, hsa-miR-378b, hsa-miR-378c, hsa-miR-378d, hsa-miR-378e, hsa-miR-378f, hsa-miR-378g, hsa-miR-378h, hsa-miR-378i, hsa-miR-378j, hsa-miR-379-3p, hsa-miR-379-5p, hsa-miR-380-3p, hsa-miR-381-3p, hsa-miR-381-5p, hsa-miR-382-3p, hsa-miR-382-5p, hsa-miR-383-3p, hsa-miR-383-5p,
hsa-miR-384, hsa-miR-3908, hsa-miR-3909, hsa-miR-3910, hsa-miR-3911, hsa-miR-3912-3p, hsa-miR-3912-5p, hsa-miR-3913-5p, hsa-miR-3914, hsa-miR-3915, hsa-miR-3916, hsa-miR-3918, hsa-miR-3919, hsa-miR-3920, hsa-miR-3921, hsa-miR-3922-3p, hsa-miR-3922-5p, hsa-miR-3923, hsa-miR-3924, hsa-miR-3925-3p, hsa-miR-3925-5p, hsa-miR-3926, hsa-miR-3927-3p, hsa-miR-3927-5p, hsa-miR-3928-3p,
hsa-miR-3928-5p, hsa-miR-3929, hsa-miR-3934-3p, hsa-miR-3934-5p, hsa-miR-3935, hsa-miR-3936, hsa-miR-3937, hsa-miR-3938, hsa-miR-3939, hsa-miR-3940-3p, hsa-miR-3940-5p, hsa-miR-3941, hsa-miR-3942-3p, hsa-miR-3942-5p, hsa-miR-3943, hsa-miR-3944-5p, hsa-miR-3945, hsa-miR-3960, hsa-miR-3972, hsa-miR-3973, hsa-miR-3974, hsa-miR-3975, hsa-miR-3976, hsa-miR-3977, hsa-miR-3978,
hsa-miR-409-3p, hsa-miR-409-5p, hsa-miR-410-3p, hsa-miR-410-5p, hsa-miR-411-3p, hsa-miR-411-5p, hsa-miR-412-3p, hsa-miR-421, hsa-miR-422a, hsa-miR-423-3p, hsa-miR-423-5p, hsa-miR-424-3p, hsa-miR-424-5p, hsa-miR-425-3p, hsa-miR-425-5p, hsa-miR-4251, hsa-miR-4252, hsa-miR-4253, hsa-miR-4254, hsa-miR-4255, hsa-miR-4256, hsa-miR-4257, hsa-miR-4258, hsa-miR-4259, hsa-miR-4260,
hsa-miR-4261, hsa-miR-4262, hsa-miR-4263, hsa-miR-4264, hsa-miR-4265, hsa-miR-4266, hsa-miR-4267, hsa-miR-4268, hsa-miR-4269, hsa-miR-4270, hsa-miR-4271, hsa-miR-4272, hsa-miR-4273, hsa-miR-4274, hsa-miR-4275, hsa-miR-4276, hsa-miR-4277, hsa-miR-4278, hsa-miR-4279, hsa-miR-4280, hsa-miR-4281, hsa-miR-4282, hsa-miR-4283, hsa-miR-4284, hsa-miR-4285,
hsa-miR-4286, hsa-miR-4287, hsa-miR-4288, hsa-miR-4289, hsa-miR-429, hsa-miR-4290, hsa-miR-4291, hsa-miR-4292, hsa-miR-4293, hsa-miR-4294, hsa-miR-4295, hsa-miR-4296, hsa-miR-4297, hsa-miR-4298, hsa-miR-4299, hsa-miR-4300, hsa-miR-4301, hsa-miR-4302, hsa-miR-4303, hsa-miR-4305, hsa-miR-4306, hsa-miR-4307, hsa-miR-4308, hsa-miR-4309, hsa-miR-431-5p,
hsa-miR-4310, hsa-miR-4311, hsa-miR-4312, hsa-miR-4313, hsa-miR-4314, hsa-miR-4315, hsa-miR-4316, hsa-miR-4317, hsa-miR-4318, hsa-miR-4319, hsa-miR-432-3p, hsa-miR-432-5p, hsa-miR-4320, hsa-miR-4322, hsa-miR-4323, hsa-miR-4324, hsa-miR-4325, hsa-miR-4326, hsa-miR-4327, hsa-miR-4328, hsa-miR-4329, hsa-miR-433-3p, hsa-miR-433-5p, hsa-miR-4330, hsa-miR-4418,
hsa-miR-4420, hsa-miR-4421, hsa-miR-4422, hsa-miR-4423-3p, hsa-miR-4423-5p, hsa-miR-4424, hsa-miR-4425, hsa-miR-4426, hsa-miR-4427, hsa-miR-4428, hsa-miR-4429, hsa-miR-4430, hsa-miR-4432, hsa-miR-4433a-3p, hsa-miR-4433a-5p, hsa-miR-4433b-3p, hsa-miR-4433b-5p, hsa-miR-4434, hsa-miR-4435, hsa-miR-4436a, hsa-miR-4436b-3p, hsa-miR-4436b-5p, hsa-miR-4437, hsa-miR-4438, hsa-miR-4439,
hsa-miR-4441, hsa-miR-4443, hsa-miR-4444, hsa-miR-4445-5p, hsa-miR-4446-3p, hsa-miR-4446-5p, hsa-miR-4447, hsa-miR-4448, hsa-miR-4450, hsa-miR-4451, hsa-miR-4452, hsa-miR-4453, hsa-miR-4454, hsa-miR-4455, hsa-miR-4456, hsa-miR-4457, hsa-miR-4458, hsa-miR-4460, hsa-miR-4462, hsa-miR-4463, hsa-miR-4464, hsa-miR-4465, hsa-miR-4466, hsa-miR-4467, hsa-miR-4468,
hsa-miR-4469, hsa-miR-4470, hsa-miR-4471, hsa-miR-4472, hsa-miR-4473, hsa-miR-4474-3p, hsa-miR-4474-5p, hsa-miR-4475, hsa-miR-4476, hsa-miR-4477a, hsa-miR-4477b, hsa-miR-4478, hsa-miR-448, hsa-miR-4480, hsa-miR-4481, hsa-miR-4482-3p, hsa-miR-4482-5p, hsa-miR-4483, hsa-miR-4484, hsa-miR-4485-5p, hsa-miR-4486, hsa-miR-4487, hsa-miR-4488, hsa-miR-4489, hsa-miR-4490,
hsa-miR-4491, hsa-miR-4492, hsa-miR-4493, hsa-miR-4494, hsa-miR-4495, hsa-miR-4496, hsa-miR-4497, hsa-miR-4498, hsa-miR-4499, hsa-miR-449a, hsa-miR-449b-3p, hsa-miR-449b-5p, hsa-miR-449c-3p, hsa-miR-449c-5p, hsa-miR-4500, hsa-miR-4501, hsa-miR-4502, hsa-miR-4503, hsa-miR-4504, hsa-miR-4505, hsa-miR-4506, hsa-miR-4507, hsa-miR-4508, hsa-miR-4509, hsa-miR-450a-1-3p,
hsa-miR-450a-2-3p, hsa-miR-450b-3p, hsa-miR-450b-5p, hsa-miR-4510, hsa-miR-4511, hsa-miR-4512, hsa-miR-4513, hsa-miR-4514, hsa-miR-4515, hsa-miR-4516, hsa-miR-4517, hsa-miR-4518, hsa-miR-4519, hsa-miR-451a, hsa-miR-451b, hsa-miR-452-3p, hsa-miR-452-5p, hsa-miR-4520-2-3p, hsa-miR-4520-3p, hsa-miR-4522, hsa-miR-4523, hsa-miR-4524a-3p, hsa-miR-4524a-5p, hsa-miR-4524b-3p, hsa-miR-4524b-5p,
hsa-miR-4525, hsa-miR-4526, hsa-miR-4528, hsa-miR-4529-5p, hsa-miR-4530, hsa-miR-4531, hsa-miR-4533, hsa-miR-4534, hsa-miR-4536-5p, hsa-miR-4537, hsa-miR-4538, hsa-miR-4539, hsa-miR-454-3p, hsa-miR-454-5p, hsa-miR-4540, hsa-miR-455-3p, hsa-miR-455-5p, hsa-miR-4632-3p, hsa-miR-4632-5p, hsa-miR-4633-3p, hsa-miR-4633-5p, hsa-miR-4635, hsa-miR-4636, hsa-miR-4637, hsa-miR-4638-3p,
hsa-miR-4638-5p, hsa-miR-4639-3p, hsa-miR-4639-5p, hsa-miR-4640-3p, hsa-miR-4640-5p, hsa-miR-4642, hsa-miR-4643, hsa-miR-4644, hsa-miR-4645-3p, hsa-miR-4645-5p, hsa-miR-4646-3p, hsa-miR-4646-5p, hsa-miR-4647, hsa-miR-4648, hsa-miR-4649-3p, hsa-miR-4649-5p, hsa-miR-4650-3p, hsa-miR-4650-5p, hsa-miR-4651, hsa-miR-4652-3p, hsa-miR-4652-5p, hsa-miR-4653-3p, hsa-miR-4653-5p, hsa-miR-4654, hsa-miR-4655-5p,
hsa-miR-4656, hsa-miR-4657, hsa-miR-4658, hsa-miR-4659a-3p, hsa-miR-4659a-5p, hsa-miR-4659b-3p, hsa-miR-4659b-5p, hsa-miR-466, hsa-miR-4660, hsa-miR-4661-3p, hsa-miR-4661-5p, hsa-miR-4662a-3p, hsa-miR-4662a-5p, hsa-miR-4662b, hsa-miR-4663, hsa-miR-4664-3p, hsa-miR-4664-5p, hsa-miR-4665-3p, hsa-miR-4665-5p, hsa-miR-4666a-3p, hsa-miR-4666a-5p, hsa-miR-4666b, hsa-miR-4667-3p, hsa-miR-4667-5p, hsa-miR-4668-3p,
hsa-miR-4668-5p, hsa-miR-4669, hsa-miR-4670-3p, hsa-miR-4671-3p, hsa-miR-4672, hsa-miR-4673, hsa-miR-4674, hsa-miR-4675, hsa-miR-4676-3p, hsa-miR-4676-5p, hsa-miR-4677-3p, hsa-miR-4677-5p, hsa-miR-4678, hsa-miR-4679, hsa-miR-4680-3p, hsa-miR-4680-5p, hsa-miR-4682, hsa-miR-4683, hsa-miR-4684-3p, hsa-miR-4684-5p, hsa-miR-4685-3p, hsa-miR-4685-5p, hsa-miR-4686, hsa-miR-4687-3p, hsa-miR-4687-5p,
hsa-miR-4688, hsa-miR-4689, hsa-miR-4690-3p, hsa-miR-4690-5p, hsa-miR-4691-3p, hsa-miR-4691-5p, hsa-miR-4692, hsa-miR-4693-3p, hsa-miR-4693-5p, hsa-miR-4694-3p, hsa-miR-4694-5p, hsa-miR-4695-3p, hsa-miR-4695-5p, hsa-miR-4696, hsa-miR-4697-3p, hsa-miR-4697-5p, hsa-miR-4698, hsa-miR-4699-3p, hsa-miR-4699-5p, hsa-miR-4700-3p, hsa-miR-4700-5p, hsa-miR-4701-3p, hsa-miR-4701-5p, hsa-miR-4703-3p, hsa-miR-4703-5p,
hsa-miR-4704-3p, hsa-miR-4704-5p, hsa-miR-4705, hsa-miR-4706, hsa-miR-4707-3p, hsa-miR-4707-5p, hsa-miR-4708-3p, hsa-miR-4708-5p, hsa-miR-4709-3p, hsa-miR-4709-5p, hsa-miR-4710, hsa-miR-4711-3p, hsa-miR-4711-5p, hsa-miR-4712-3p, hsa-miR-4712-5p, hsa-miR-4713-3p, hsa-miR-4713-5p, hsa-miR-4714-3p, hsa-miR-4714-5p, hsa-miR-4715-3p, hsa-miR-4715-5p, hsa-miR-4716-3p, hsa-miR-4716-5p, hsa-miR-4717-3p, hsa-miR-4717-5p

microRNA set: endoplasmic reticulum (GO:0005783)
